Disease: Lodder-Merla syndrome, type 1, with impaired intellectual development and cardiac arrhythmia
Species: Homo sapiens
Database: GenCC gene-disease validity submissions
Identifier: MONDO:0014953

Genes (1):
- GNB5 (G protein subunit beta 5): strong (autosomal recessive, Labcorp Genetics (formerly Invitae)) PMID:21766168 PMID:27523599; supportive (autosomal recessive, Orphanet) PMID:27523599 PMID:30631341; strong (autosomal recessive, G2P) PMID:27523599; strong (autosomal recessive, PanelApp Australia) PMID:27523599 PMID:27677260
